GO term: labyrinthine layer development
Species: Homo sapiens
Database: Gene Ontology annotations
Description: The process in which the labyrinthine layer of the placenta progresses, from its formation to its mature state.
Identifier: GO:0060711
Parent terms: is a animal gross anatomical part developmental process; part of embryonic placenta development
Child terms with annotated genes: labyrinthine layer morphogenesis (4); syncytiotrophoblast cell differentiation involved in labyrinthine layer development (1); labyrinthine layer blood vessel development (5)
Aspect: biological process
Evidence codes: IBA biological aspect of ancestor

Genes annotated directly (1):
- GGNBP2 (gametogenetin binding protein 2): involved in, IBA

Further genes annotated to more specific terms (10):
BMP5 BMP7 CASP8 FGFR2 HES1 HEY1 HEY2 RBPJ TMED2 WNT7B
